Disproportionate short stature
Homo sapiens, Enrichr library DisGeNET

Set type: genes associated with a disease
Resource: https://www.disgenet.org

Genes (13):
COL2A1, DDRGK1, EXTL3, IHH, LBR, MMP13, NPR2, PCNT, POC1A, RNU4ATAC, SLC26A2, TRAPPC2, WNT7A
